melancholic depression
Homo sapiens, DISEASES (Jensen lab), experiments channel; confidence from 1 to 5

A major depressive disorder characterized by near-complete absence of pleasure.

Identifier: DOID:1595
Synonyms: clinical depression; endogenous depression; major depressive disorder with melancholic features; melancholia; melancholias
Parent terms: is a major depressive disorder

Genes annotated directly: confidence 2, TIGA (346):
CAMKV TRIM32 CDHR4 CELF4 STIMATE METTL9 PHF12 IPO9 TRIM15 CCDC170 MARK3 FARP1 NR4A2 PPP1R18 LINGO1 ASCC3 SHISA9 CHD6 BTN1A1 EMILIN3 ELAVL4 ATAD2B TRIM31 BTN2A1 FCF1
PCDHA8 RNF103 NSF PCDHA6 CCDC71 AGBL2 SPI1 SHANK2 TRMT61A PCDHA5 H4C7 PGBD1 H2AC6 H2BC8 H3C8 SYNE2 MYBPC3 TIMM17A DCC NRDC TMEM161B CTNND1 POM121L2 ATAT1 ZNF502
SEMA6D KLF7 C3orf62 TCF4 ZNF660 MRM2 ZKSCAN3 SOX6 DCDC1 HLA-G FADS2 RCCD1 UNC119B LAMB2 MSRA TUBB UNC45A PCLO RHOA ANKK1 MYRF ELP4 TMEM106B ZNF391 MADD
ZSCAN12 C6orf136 VRK2 WNT3 LSM8 ADGRG6 MAML3 OSBPL9 NOS1 USP4 ZNF501 PHF2 FANCL SPPL2C H2BC6 BHLHE22 H2AC13 PCDH8 IZUMO3 TTC12 ZNF335 H2AC8 HACE1 PAQR3 UBD
H2BC13 TRAIP CHADL H2BC7 TENM2 H4C13 MUSTN1 ERBB4 BTN3A1 NEGR1 ZFP57 NEK4 QRICH1 STH RNPEP H2AC14 IHO1 THSD7A NRM ZNF35 COA8 GABBR1 SPCS1 MAPT WBP1L
SPPL3 GK2 PCDHA13 H2AC7 PCDHA11 C12orf43 FHIT DYNLT5 H4C6 BLTP1 CD40 CTDP1 H2AC16 BTN2A2 GPX5 PCDHA7 POLR1H RAB3B ITIH3 STK24 TMEM258 SOX5 FAM120A POU5F2 L3MBTL2
AMIGO3 ESR2 CTTNBP2 ELAVL2 HFE H2BC4 MMP9 KIAA1143 KIAA0825 H4C5 TRIM10 OTX2 H2BC17 ZMYND8 RNF123 ASTN2 ZSCAN23 SHOX2 PCDHAC1 SCOC RNF39 H2BC14 SCAND3 CKB KCNG2
BAG5 ZNF197 NCAM1 CHMP3 RAB27B INKA1 BEND4 FNBP4 SLC30A9 ZSCAN31 DRD2 RGS12 PAX5 FAM120AOS HMGN4 LTBP2 ESR1 ITIH4 NAV1 H4C8 ZHX3 HLA-A CFTR HNF1A OR2B3
PCDHA3 EP300 DENND1A ZSCAN26 HDDC3 OR5V1 H3C12 OR12D3 PCDHA9 KIAA1328 H3C11 ITIH1 PCDHA2 TLR4 TRIM26 LRRC37A2 FEN1 BSN IGSF6 ZCCHC7 GMPPB H2BC5 SEZ6 H2BC15 H2AC17
MAS1L H2BC10 SHISA4 H1-6 SLC66A2 TRIM27 EYA2 PIPOX FES DAGLA CELF1 TYR FURIN PACSIN3 IGSF11 IER3 KANSL1 DENND1B OR2B6 H3C4 CRHR1 MDC1 YLPM1 AGBL4 PCDHA10
BNC2 LHX2 HLA-F GRIK2 CSTPP1 LMOD1 ACADS UBA7 ZSCAN9 WNT9B PTCH1 NR1H3 H4C11 GRIK3 COP1 ZNF184 MEF2C GRM5 BTN3A3 ARB2A KLC1 H1-5 MSANTD1 CABP1 B3GLCT
PPP1R11 KDM3A H2AC15 ARFGAP2 BRINP2 FADS1 OR2B2 OTOA RERE PCDHA4 H3C6 RSRC1 MYO18A SLC45A1 H2BC9 H4C12 TRIM40 CCDC68 SGIP1 MOG CRB1 GPX6 MAD1L1 H1-4 MLEC
MAN2A2 SYNE1 PTPRG PRC1 PCDH9 H3C10 SORCS3 RBFOX1 H1-3 QARS1 LPIN3 USP19 IP6K1 VWDE LIN28B KLHDC8B HTT OLFM4 FADS3 NAA11 DHX16 CIMIP7 H4C4 RANGAP1 PCDHA12
BLM SLC12A5 CYP7B1 GLT8D1 ADAD1 DDB2 PAX6 KIF15 BRINP1 H4C3 H3C7 PCDHA1 FANCC TMPRSS5 NCOA5 LRFN5 OR2H2 HIVEP2 C1orf53 FLOT1 AREL1

Genes annotated directly: confidence 1, TIGA (561):
ABT1, ACVR1B, ACVR2A, ACVRL1, ADARB1, ADARB2, ADCY2, AGMO, ALOX12B, ALOXE3, AMBRA1, AMT, ANAPC5, ANAPC7, ANK3, ANO9, APBA1, APEH, ARFGEF2, ARHGAP15, ARHGAP27, ARL3, ARPP21, AS3MT, ASAH1,
ASB2, ASB3, ASIC2, ASPG, ASTN1, ASXL3, ATG101, ATG7, ATP2A2, ATP5MG, AURKB, B3GALT4, B4GALNT4, BAIAP2, BBX, BCL9L, BEND5, BLK, BOLL, BORCS6, BORCS7, BORCS8, BTBD18, BTN3A2, C1QTNF4,
C1QTNF7, C20orf141, C3orf70, C6orf118, C6orf89, CAB39, CACNA1C, CACNA1E, CACNB2, CADM1, CADPS2, CAMTA1, CC2D2A, CCDC122, CCDC175, CCDC197, CCDC73, CCDC88A, CCSER1, CD276, CD3D, CD3E, CD3G, CDAN1, CDH22,
CDH8, CDH9, CDKN2AIP, CELSR3, CEP131, CER1, CFAP61, CFAP90, CFAP95, CHAC2, CHMP6, CHORDC1, CHRM4, CHST9, CIBAR1, CIRSR, CLDN23, CLDN24, CLP1, CLUH, CNNM2, CNOT4, CNTLN, CNTN5, CNTNAP5,
COL7A1, COQ10B, COQ5, CPNE5, CPXM1, CREB3L1, CRNKL1, CRTAP, CRYBA1, CSE1L, CSNK1G1, CSRNP2, CTC1, CUTA, CXCR5, CXXC4, CYP17A1, CYP4A22, DAG1, DAXX, DAZL, DCAF4L1, DCAF5, DCDC2, DCLK3,
DCP1A, DCPH1, DDR1, DDX24, DDX27, DDX6, DENND6B, DET1, DGKZ, DHX38, DIRAS3, DMD, DNAI4, DPY19L3, DPYD, DUSP13B, DUSP29, EBF4, EFHD1, EFNA5, EHBP1L1, EHHADH, EIF3M, ELF3, EMCN,
ENOX1, ENTPD8, ENTREP2, ERCC4, ERLEC1, EXD2, EXD3, EYS, FAM167A, FAM180B, FAM181A, FAM228A, FAM228B, FAM89B, FBXL22, FBXL4, FBXL5, FBXO21, FEZF1, FREM1, FTHL17, GALNT16, GFM1, GIGYF2, GLB1,
GNG12, GPM6A, GPR155, GPR52, GPR55, GPR75, GRHPR, GRK4, GSDME, GTF2H4, H2AC11, H2AC12, H2BC11, H2BC12, H4C9, HAPLN4, HAUS2, HDAC10, HERC1, HES7, HHLA2, HIGD1C, HLA-B, HLA-C, HLA-DQA1,
HLA-DRB1, HLA-DRB5, HMSD, HSPD1, HSPE1, HSPH1, IFI27L1, IFITM1, IFITM2, IFITM3, IFITM5, IFT81, IL2, IL21, ING2, INSL5, INSYN1, IP6K2, ITM2C, ITPKB, ITSN2, KAAG1, KAT6B, KBTBD2, KBTBD4,
KCNB1, KCNJ13, KCNK7, KCNQ5, KCNS1, KCTD10, KDM2B, KDM4A, KIF26A, KIF2A, KIFC1, KIZ, KLHL29, KMT2A, KSR2, KTN1, L3MBTL3, LETMD1, LHFPL2, LHX8, LHX9, LMTK1, LPGAT1, LRATD1, LRP4,
LRRC57, LRRC7, LRRC9, LRRTM4, LSAMP, LTBP3, LXN, MAGI1, MAGI2, MANBA, MAP3K11, MAP3K14, MAPK11, MAPK12, MARK2, MAU2, MDK, MED19, MEF2B, MEOX2, MFHAS1, MGAM, MGAM2, MLF1, MMRN1,
MOB4, MON1A, MOV10L1, MRPL46, MRPS11, MST1, MST1R, MTCH2, MTIF2, MUC21, MUC22, MUCL3, MYH15, MYO1H, NAA40, NAALAD2, NAT1, NBAS, NCAN, NCK1, NCKIPSD, NCOA2, NDUFS3, NELFB, NFAM1,
NFKB1, NGEF, NICN1, NKAPL, NKX3-1, NLGN1, NLRP6, NOL4, NOX4, NOXA1, NPTN, NR2C2AP, NR2F1, NR2F2, NR4A1, NRARP, NRG1, NRSN1, NRXN1, NSMCE3, NSMF, NSUN6, NT5C2, NUFIP2, NUP160,
NXPE2, OASL, OR10C1, OR11A1, OR12D2, OR14J1, OR2H1, OR2J1, OR2J2, OR2J3, OR2W1, OSBPL3, OTUB2, PABPC1L, PAFAH1B1, PAIP2B, PALS2, PANX2, PCDH15, PCED1A, PCLAF, PCNP, PCNX3, PDCD5, PDE4B,
PDZK1IP1, PER1, PER3, PERP, PFAS, PFDN6, PFN4, PGGHG, PHF1, PI16, PIEZO2, PKP3, PLCL1, PLCL2, PLEKHM1, PLXNB2, PMFBP1, POP5, POU6F2, PPARA, PPIB, PPIL1, PPP3CA, PPP4R4, PPP6R2,
PREX1, PRKAR2A, PRKCD, PROX2, PRR16, PRRG4, PRSS16, PRSS51, PRSS55, PSMC3, PSMD14, PSME4, PTAR1, PTBP2, PTDSS2, PTGIS, PTPMT1, PTPRA, PTPRF, PTPRJ, PTPRT, PVALEF, QSER1, RABGAP1L, RALGPS1,
RAP1GAP2, RAPSN, RASGRP1, RBM12B, RBM6, RBX1, RCOR2, RFC5, RFT1, RFXANK, RGL2, RNF10, RNF34, ROBO1, ROBO2, RPP21, RRP7A, RTN1, RXFP2, SAMD3, SAMD5, SAMD8, SASH1, SCAMP1, SCRN3,
SCYL1, SDK1, SELENOH, SELENOO, SEMA3E, SENP7, SERPINA1, SERPINA10, SERPINA11, SERPINA6, SERPINA9, SERPINB10, SERPINB8, SERPING1, SETBP1, SF3B1, SF3B6, SFTA2, SFXN2, SGCZ, SGPP2, SHISA3, SIGIRR, SIM1, SIPA1,
SLC11A2, SLC25A37, SLC26A6, SLC35G2, SLC39A12, SLC39A13, SLC44A5, SLC6A15, SNAP23, SNORC, SP9, SPACA3, SPANXN4, SPATA16, SPATA3, SPCS3, SPINDOC, SPRY2, ST3GAL3, STAG1, STARD9, STAU1, STIL, STK4, STMND1,
STUM, SUFU, SUGP1, SUSD5, SYNGAP1, TAL1, TAMALIN, TANK, TAPBP, TCF20, TCTA, TDRD9, TENM4, THRB, TKT, TM6SF2, TMCO5A, TMEM107, TMEM200A, TMEM239, TMEM33, TMEM67, TMEM89, TMPPE, TMPRSS12,
TMT1A, TMX2, TOMM34, TOR4A, TP53I3, TRABD, TRANK1, TRIM39, TRIM48, TRIM8, TRIP4, TRMT10C, TUBGCP6, TUSC1, TXNL4B, UBE2D3, UBE3B, UBE4A, UBXN2A, UPK2, UQCRC1, USP3, VAMP2, VAMP3, VARS2,
VEGFC, VGLL4, VPS16, VPS41, VWC2L, WDPCP, WDR46, WNT7B, WSB2, XPNPEP3, XRN2, YPEL4, YWHAB, ZBTB11, ZBTB22, ZBTB34, ZBTB43, ZBTB5, ZBTB9, ZDHHC21, ZDHHC5, ZFHX4, ZFTA, ZKSCAN4, ZKSCAN7,
ZKSCAN8, ZNF165, ZNF311, ZNF322, ZNF507, ZNF536, ZNF608, ZNF638, ZNF804A, ZNRD2, ZSCAN16

Genes annotated directly: confidence 0, TIGA (4):
ATP23 AVIL CTDSP2 TSFM
